# pyruvate dehydrogenase (acetyl-transferring) kinase activity

Organism: Caenorhabditis elegans
Source: Gene Ontology annotations
Aspect: molecular function
Evidence codes: IBA biological aspect of ancestor; IEA electronic annotation

Catalysis of the reaction: ATP + L-seryl-[pyruvate dehydrogenase E1 alpha subunit] = ADP + H+ + O-phospho-L-seryl-[pyruvate dehydrogenase E1 alpha subunit].

Genes annotated directly (1):
- pdhk-2 (putative): enables, IEA; IBA

Identifier: GO:0004740
Parent terms: is a protein serine/threonine kinase activity
